# TOS3

Organism: Saccharomyces cerevisiae
Source: YeastEnrichr library PPI Hubs BioGRID 2018
Set type: interaction partners of the named gene

Genes (91):
- ISF1 (Isf1p)
- ATG19 (Atg19p)
- RGC1 (Rgc1p)
- SDS23 (Sds23p)
- SPT8 (SAGA complex subunit SPT8)
- YLR257W (uncharacterized protein)
- GLN1 (glutamate--ammonia ligase)
- YGR153W (uncharacterized protein)
- ARO9 (aromatic-amino-acid:2-oxoglutarate transaminase)
- CDC11 (septin CDC11)
- IVY1 (Ivy1p)
- ATG18 (phosphoinositide binding protein ATG18)
- CRZ1 (DNA-binding transcription factor CRZ1)
- MBR1 (Mbr1p)
- FOX2 (bifunctional hydroxyacyl-CoA dehydrogenase/enoyl-CoA hydratase FOX2)
- BUD14 (protein phosphatase regulator BUD14)
- VTC1 (Vtc1p)
- UBP15 (ubiquitin-specific protease UBP15)
- TUM1 (thiosulfate sulfurtransferase)
- PEX1 (AAA family ATPase peroxin 1)
- YGR126W (uncharacterized protein)
- ADD66 (Add66p)
- NAB2 (mRNA-binding protein NAB2)
- RNH70 (Rnh70p)
- BDF2 (Bdf2p)
- HDA1 (histone deacetylase HDA1)
- SIP5 (Sip5p)
- SCH9 (serine/threonine protein kinase SCH9)
- DBP9 (ATP-dependent DNA/RNA helicase)
- YLR030W (uncharacterized protein)
- OSH3 (oxysterol-binding protein related protein OSH3)
- ARP8 (Arp8p)
- RIM4 (Rim4p)
- YHR214C-C (gag protein)
- CTF4 (chromatin-binding protein CTF4)
- ESL2 (Esl2p)
- RDS2 (gluconeogenesis transcription factor RDS2)
- MDM36 (Mdm36p)
- SUN4 (putative glucosidase SUN4)
- UBP7 (ubiquitin-specific protease UBP7)
- YNG2 (histone acetyltransferase YNG2)
- RAD23 (Rad23p)
- PFK2 (6-phosphofructokinase subunit beta)
- IDI1 (isopentenyl-diphosphate delta-isomerase IDI1)
- PDI1 (protein disulfide isomerase PDI1)
- YML045W-A (gag protein)
- ORM2 (sphingolipid homeostasis protein ORM2)
- PEX14 (Pex14p)
- ORM1 (sphingolipid homeostasis protein ORM1)
- ISW1 (chromatin-remodeling ATPase ISW1)
- ENV7 (putative serine/threonine protein kinase ENV7)
- APP1 (phosphatidate phosphatase APP1)
- CHS1 (chitin synthase CHS1)
- ALR1 (Mg(2+) transporter ALR1)
- FMP40 (Fmp40p)
- HEK2 (Hek2p)
- MIG1 (transcription factor MIG1)
- PAH1 (phosphatidate phosphatase PAH1)
- STB3 (Stb3p)
- AIM21 (Aim21p)
- DRS1 (putative ATP-dependent RNA helicase)
- IDS2 (Ids2p)
- SDS3 (Sds3p)
- BUD4 (Bud4p)
- STM1 (Stm1p)
- PFK26 (6-phosphofructo-2-kinase)
- PRE9 (proteasome core particle subunit alpha 3)
- TRZ1 (tRNase Z)
- MSB3 (Rab GTPase-activating protein MSB3)
- DAP2 (dipeptidyl aminopeptidase)
- THP1 (Thp1p)
- UME1 (Ume1p)
- DGR2 (Dgr2p)
- UBP10 (ubiquitin-specific protease UBP10)
- CLC1 (clathrin light chain CLC1)
- IWR1 (Iwr1p)
- COF1 (cofilin)
- SPC42 (Spc42p)
- SNF4 (AMP-activated serine/threonine-protein kinase regulatory subunit SNF4)
- MPT5 (Mpt5p)
- PXL1 (Pxl1p)
- YJR154W (uncharacterized protein)
- DRE2 (electron carrier DRE2)
- CCR4 (CCR4-NOT core exoribonuclease subunit CCR4)
- BNA5 (kynureninase)
- SRP40 (Srp40p)
- MET2 (homoserine O-acetyltransferase)
- ALY2 (Aly2p)
- RPS26B (40S ribosomal protein eS26 RPS26B)
- PUF3 (mRNA-binding protein PUF3)
- UTP25 (rRNA-binding ribosome biosynthesis protein UTP25)
